Gene list: Microphthalmos
Species: Homo sapiens
Database: Enrichr library DisGeNET
Set type: genes associated with a disease
Resource: https://www.disgenet.org

Genes (220):
SMG9 ESCO2 OCRL CEP57 NOTCH1 PLK4 BMP4 RPGRIP1L LARGE1 ERCC3 MME TYR HMGB3 TCTN2 FKRP KIT TBR1 SIN3A ERCC6 SOX8 FGFR1 WDR73 POU3F2 SIX3 EBP
DLL4 WNT3 RREB1 CHD7 PITX3 SUFU CC2D2A SALL4 TENM3 PRSS56 TNF ERCC2 RERE STRA6 PORCN GRIP1 PQBP1 PXDN NAA10 FREM2 TENM1 FOXL2 RTL1 SEMA3E MEIS1
SOX2 IKBKG BUB1B GJA8 MBTPS2 CRPPA SNX3 CRYBA4 NFE2L1 COX7B TFAP2A USF1 PTCH1 TUBGCP4 FANCE BUB3 MITF ACP5 HCCS RECQL4 TUBGCP6 ABCB6 CEP290 S100A1 BUB1
NHS WDPCP RPGRIP1 HDAC6 ZNF629 LRP5 CDK4 ZNF569 TMEM216 POMT1 MET RAB3GAP2 CD38 GDF3 STAU2 MFRP MCOPCT1 PAX2 GPNMB NDP RARB FRAS1 TMEM231 B9D2 POMT2
FANCA DOCK6 ERCC5 BFSP2 PEDS1 NRAS GJA1 CSPP1 SMCHD1 POMK PIEZO2 BEST1 RBP4 MKS1 YAP1 CTSK CRYBB2 KRAS TMEM107 GLI2 CDK2 PDE6D FOXE3 TMEM98 RXYLT1
ARHGAP6 FANCD2 FAM111A GJA3 ALX3 CDKN1B BCL2 ARHGAP31 B9D1 FKTN TYRP1 ZNF592 FREM1 TMEM67 SHH DAPK3 DES PEDS1-UBE2V1 PAX6 BCOR ZEB1 ZNF763 ALX1 RALBP1 ZNF253
ALX4 SIX6 VSX2 MAPRE2 CIB1 MID1 TFEC ATF4 POMGNT2 XYLT2 B4GAT1 PMEL OTX2 E2F1 COL4A1 HMX1 CYP1B1 E2F4 DPYD GLI3 TFEB TMX3 RIMS2 ATR ALDH6A1
MLANA TBX15 RAB18 E2F2 PTCH2 VAX1 TRIP13 TMEM237 ERCC1 SYCE1 TBC1D20 TP53 TFE3 B3GALNT2 S100B HRAS FGF2 POMGNT1 BRAF ALDH1A3 FANCC RAX CTDP1 GDF6 PIK3CA
SMOC1 UBE2V1 ZGPAT ZNF436 MYRF AIPL1 MAPK10 RB1 SMO RAB3GAP1 DAG1 MCOP1 POMC MAB21L2 SOX11 NDUFB11 RBBP8 EOGT PHGDH RBPJ
